bent vegetative cell
Schizosaccharomyces pombe, PomBase single-locus phenotype annotations

A cell morphology phenotype observed in the vegetative growth phase of the life cycle in which a cell is bent along the long axis. In a bent cell, the long axis has one or more angles, rather than following a straight line.

Identifier: FYPO:0004700
Synonyms: bent cell during vegetative growth; cell morphology, bent during vegetative growth
Parent terms: is a abnormal vegetative cell shape; is a bent cell

Genes whose perturbation gives this phenotype (18):
- alp1 (tubulin-specific chaperone cofactor D Alp1): alp1-1315 (unknown, Not assayed or wild type, microscopy) PMID:9658169; alp1-1356 (unknown, Not assayed or wild type, microscopy) PMID:9658169; alp1-1584 (unknown, Not assayed or wild type, microscopy) PMID:9658169
- alp11 (tubulin-specific chaperone cofactor B): alp11-924 (partial_amino_acid_deletion, Not assayed or wild type, microscopy) PMID:9658169
- alp13 (Clr6 histone deacetylase complex, chromodomain subunit Alp13/Eaf3): alp13-1837 (unknown, Not assayed or wild type, microscopy) PMID:9658169
- alp14 (microtubule polymerase alp14): alp14-1270 (unknown, Not assayed or wild type, microscopy) PMID:9658169
- alp4 (gamma tubulin complex GCP2 subunit Alp4): alp4-225 (unknown, Not assayed or wild type, microscopy) PMID:9658169
- alp5 (chromatin-remodeling complex subunit Arp4): alp5-1134 (amino_acid_mutation, Not assayed or wild type, microscopy) PMID:9658169
- alp6 (gamma tubulin complex GCP3 subunit Alp6): alp6-719 (unknown, Not assayed or wild type, microscopy) PMID:9658169
- alp7 (kinetochore-associated protein Alp7): alp7-738 (unknown, Not assayed or wild type, microscopy) PMID:9658169
- ase1 (antiparallel microtubule cross-linking factor Ase1): ase1delta (deletion, microscopy) PMID:15689489
- atb2 (tubulin alpha 2): alp2-996 (nucleotide_mutation, Not assayed or wild type, microscopy) PMID:9658169
- knk1 (AAA family ATPase): knk1-N (partial_amino_acid_deletion, Not assayed or wild type, microscopy) PMID:25422470; knk1delta (deletion, microscopy) PMID:25422470; knk1-G419A (amino_acid_mutation, Not assayed or wild type, microscopy) PMID:25422470; 2 more
- mto2 (gamma tubulin complex linker Mto2): mto2delta (deletion, cell growth assay) PMID:15800064; mto2delta (deletion, microscopy) PMID:15837798
- nda3 (beta-1 tubulin): alp12-1828 (nucleotide_mutation, Not assayed or wild type, microscopy) PMID:9658169
- pfd5 (prefoldin subunit 5): pfd5delta (deletion, microscopy) PMID:11683500
- sds23 (protein sds23): sds23delta (deletion, microscopy) PMID:31553675
- tea1 (cell end marker Tea1): tea1delta-200 (partial_amino_acid_deletion, Not assayed or wild type, microscopy) PMID:12034771; tea1delta (deletion, microscopy) PMID:9200612; tea1delta-150 (partial_amino_acid_deletion, Not assayed or wild type, microscopy) PMID:12034771; 2 more
- tea2 (kinesin family plus-end directed microtubule motor Tea2): tea2delta (deletion, microscopy) PMID:11018050
- tip1 (CLIP170 family protein Tip1): tip1+ (wild_type, Overexpression, microscopy) PMID:11007487; tip1delta299 (partial_amino_acid_deletion, Not assayed or wild type, microscopy) PMID:11007487; tip1delta (deletion, microscopy) PMID:11007487
